Organism: Homo sapiens
Source: GTRD 20.06 (part 5 of 5)
Method: at least one ChIP-seq meta-cluster of the factor in the promoter, -1000 to +100 bp from the transcription start site

Bound genes, continued:
NDUFS2, SPATA13, RGS3, RHBDL3, APBB3, PARP2, DEGS1, CERS1, NCOR1, RCC2, ELP6, KLRG2, RNU6ATAC, H2BC18, KCNC4-DT, DIAPH3, SEPTIN6, SNX5, MAST1, RNA5SP18, SGTB, PRM1, LDB1, PRKCD, DGCR8,
SASH1, AL033381.2, ZNF559-ZNF177, APOBEC3D, KMT5B, GSTP1, ZNF488, PLAC8, GLB1L, HELQ, ELOVL3, NTN1, DIS3, EEF1A2, DKC1, RNPEPL1, RBFOX2, KIAA0319L, EME2, RPL7P50, GADD45B, AC084018.1, PRP4K, HACD4, ICE2,
LHX1-DT, CHRM3-AS2, ENSG00000277496, ANKRD27, ENSG00000244619, ORC2, TRAPPC3, AL035420.3, NACC2, LOC101929270, KRT19P2, SYT8, PIK3CD, ESCO2, PHLDB3, ARFIP1, HSP90B1, LY6G6D, LOC124900372, PEX6, LOH12CR2, BHLHE40, DDX10, ENSG00000279877, MMS19,
PES1, VRK3, SURF2, RWDD4, SYT1, EPM2A-DT, CELSR2, INHBA, TP53BP2, KDM3A, CP, ALG2, TGFB1, CEP55, NT5C, ZNF410, TMEM69, C5orf47, ZNF385B, NOTCH1, FOXP4-AS1, UBE2V1, AC013394.1, ROM1, MRPS9-AS1,
ENSG00000260778, NAPSB, AC137834.2, SAXO1, IGF2R, TSC22D1-AS1, ENSG00000228801, UGDH, MICU1, BLZF1, ENSG00000258384, ENSG00000137843, LINC01359, RPS12, LRRC37A5P, RREB1, TRBJ2-7, ZNF554, LINC02870, STRN3, AC010336.1, ENSG00000266904, RBM34, ENSG00000260350, PPP6C,
FAM227A, ENSG00000249650, ENSG00000279601, DENND4A, FTSJ3, CALCOCO1, ENSG00000271853, FBXL19, DIO2, COG7, TOPORS, PTPN6, SNHG28, CROCC, ITPRID2, EEPD1, TDP2, MACO1, TSPAN12, ENSG00000233639, TGFB3, RBM26, B3GALT5-AS1, CDRT15P3, GRIN3B,
ADAT2, TOP6BL, LPAR1, WDR97, SH3RF2, ZCWPW1, LINC02247, ENSG00000257767, CDH3, EIF1, HMX3, DNASE1, LSM8, PDIA3, TMTC2, NPNT, RNF157, AP000911.1, LOC105369147, PROZ, ERAL1, MRPL3, RPAP1, AC053503.5, DPY19L2P3,
PDCD10, ENSG00000275559, TSC22D3, CARD8, MARCKS, MED29, NLK, TESMIN, THAP5, ITGB3BP, ENSG00000238045, TMEM250, CAMLG, APEH, SLC25A28, MIR1915HG, MRPS27, ID2, PHF21B, HIPK3, ARF3, CDKN1A, SLC1A4, STX3, UBA3,
VPS8, PPP1R3B, AC104350.1, ENSG00000257292, OXNAD1, CDC73, AC022784.3, PPP2R2B, AC137590.2, UBR7, STAP2, ENSG00000186854, AC021188.1, CHADL, ANKS1A, LMNB1, RCCD1, AC096588.1, RNU6-287P, ENSG00000231086, ENSG00000248785, ACSM3, MIR4632, ACTR1A, PRPF8,
MLLT1, GPRC5A, RPL23AP77, TSPO, EIF4A3, GABARAPL1, RCBTB2, TMEM255A, SLC38A2, MIR4736, LINC00933, ARRDC1-AS1, HES4, ACCS, LINC02798, PEX5, TP53I11, AL162171.1, AL138995.1, SULT1C2, SNX29P2, SCAMP3, MORC4, LANCL1, NPHS1,
RCC1, LEPROT, ENSG00000269921, PGAM1, TCEANC, BACE1, TRAPPC6A, SMC4, GKAP1, NEUROD2, ELMOD3, LINC00330, ENSG00000265342, ZMYND8, CMC2, DENND2A, ERCC5, ENSG00000225521, AL512604.3, ZEB2, GSN-AS1, NR4A1, ENSG00000228043, ENSG00000259349, TIPE3,
GIPC2, VPS54, BTBD8, TMX1, ZNF584, ZNF844, ENSG00000262810, TFG, GLUD1P3, MFGE8, SCLT1, GOLGA1, GDE1, ASIC1, ADGRB2, PRSS51, AL358473.1, CLDN14-AS1, ZNF136, ALG10, FNDC4, LOC100506235, PPA1, CSK, XRRA1,
PISD, ACOT2, RIGI, IDH1-AS1, ENSG00000280161, ENSG00000251131, MIB1, NAA16, MC1R, DBF4B, PVR, LINC00886, RHOQ, RAP1GDS1, TMEM259, CACNA1E, UMAD1, TLE5, SEC14L1, ITSN2, TGILR, H4C4, SLC11A2, PDSS1, RGS1,
ANKRD42, AC073263.2, RNU6-704P, NUCB2, CRYBG3, DYNLRB2, TRAF4, NAPB, HMGB1, LIN9, TMPRSS11B, ITGB2, HELT, ATP8B2, MYL11, DDHD2, NFX1, LASP1NB, RNF141, ENSG00000272888, RSRP1, GINS1, AL358781.1, YBX1, CHM,
LNP1, MCF2L2P1, ENSG00000234862, TSPAN14, BRD1, WIPI1, SEPTIN11, RAN, AL133396.2, ZER1, CRTC1, NPRL2, C6orf47, COL9A2, RN7SL116P, MIR3142HG, ZNF433, SHOX2, GIPC1, NMI, HEY1, AC137579.1, USP7, RNASE6, LOC100130612,
AL160411.1, C12orf75, ORMDL3, PAFAH1B3, EIF4ENIF1, ING2, ITGB7, ZNF267, TNS2, ENSG00000270344, RPS6KA4, MPG, THADA, LRCH3, YOD1, RCAN2, AC067750.1, ALOX12B, MAST4, FST, SAMD13, SMARCC1, CCNG1, DPYD, ZNF667,
MCTS2, SNRPN, BMP7, AASDH, GRIP1, USP27X-DT, MTO1, R3HDM4, DNAJC28, ZBED5, BCL2L1, ACTR6, RTCB, CYP1B1, NME1-NME2, MORN2, FGF4, ENSG00000279672, EEF1A1P23, HNRNPA1P45, WDR31, RNF168, AL121578.3, CRAT, PPP1R12C,
KCNG3, ELL, FMN1, TNPO2, GIT2, SACK1E, ENSG00000279140, DLG5, SSBP1, MIR6720, LRRC4, ITFG2, LEMD1, ADGRL1, COMMD3-BMI1, JMJD1C-AS1, AL160313.1, RYK, VPS33A, ANKDD1A, SEMA4D, AC108134.2, ENSG00000260404, LAMTOR5, PLEKHF2,
RRM2, ENSG00000276609, LOC105372126, ZNF416, PCBP3, B3GALT9, PLK3, PI4K2B, ENSG00000230105, STPG1, LCK, KDM4A, LINC00355, AC078929.1, FLCN, SLC38A4-AS1, LINC01635, GSAP, EVA1C, LOC124904542, AC026458.2, YWHAB, CDON, HCFC1R1, DCAF10,
ENSG00000260641, RPUSD3, WDR25, FAM204A, ENSG00000237263, SNHG25, RC3H1-DT, MATCAP2, ENSG00000225938, SKAP2, CARNMT1, ENSG00000259424, LOC124902769, PORCN-DT, USP37, WFS1, TMEM117, ZRANB2-DT, MIDEAS, TMEM44, ABHD8, MON1B, TP53I3, GRK3, BTBD2,
AL139035.1, ENOX1, BSCL2, EIF5, MAT2B, TFAP2A, RPS26P9, NIPSNAP3A, SYS1-DBNDD2, HMGCLL1, RBMS1, ESPN, MPDZ, CRACR2A, ENSG00000177822, ZBTB42, AC079790.1, ZNF793, CEP41, ANKRD36B, CXCL8, WDR13, AC090115.1, TFCP2, VCPIP1,
SUPT4H1, MYH9, DNAH6, ENSG00000277444, NIPBL, SPECC1-DT, USP45, SLC43A1, TNIK, PTGR3, GRM3, AGPAT2, IL7R, APOBEC3A, AC087521.3, COPS3, IRS4, IL12B, GPI, ENSG00000204060, SLC29A3, ABHD5, AC010735.2, ALCAM, FAM120AOS,
LONRF1, TMEM41A, DYNLRB1, TRAPPC9, AGPAT1, HYI, ZNF747-DT, LRRC4B, TRIM22, ENSG00000247199, EYA4, ENSG00000258325, PXMP2, MIR3680-1, GARNL3, ERG28, PSMB4, ENSG00000226386, TINF2, PNRC1, DLX2-DT, CTNNBL1, ATP2C1, BCKDHB, KLHL41,
SNHG21, MORF4L1, ROBO1, SHKBP1, SLC47A1, TSEN54, GABPB1, ENSG00000236269, NAP1L2, CSTF3-DT, AL049597.2, ENSG00000241456, PSMC5, OBI1, NUP160, CNTNAP3, NDUFS7, AC027449.1, EIF3H, ENSG00000258999, INO80C, AC242842.1, AGPAT3, STX12, WDTC1,
SERTAD1, P4HA2, MRPS18B, ENSG00000239911, FRMD4B, DENND4C, DPP8, MTCL2, NRIP3-DT, AC010271.2, LINC01703, TSHZ3, NDUFB4, TFPI, AC124254.2, NLRP1, YWHAE, PPP3R1, EIF3J, CDH22, ENSG00000266036, PYROXD1, UBE2K, CFLAR, RRP9,
ATXN7L1, LINC03057, LINC02412, SLC35A4, ORC4, PNRC1-DT, RNF103, JAK2, ALPK2, RUFY3, RNVU1-4, TTC41P, LRRIQ3, BTBD7, PRKAG1, CENPC, MADCAM1, MYOF, DNAJC27, HS3ST3A1, STIM2-AS1, MIIP, LOC101927896, NDST1, H3C9P,
LINC02028, ENSG00000280426, HMOX1, NHSL3, SIGIRR, LINC02243, ROCK2, LTBP2, SLC7A6, NTM, APLP1, VASH2, HOTAIR, SLC30A10, TCAIM, SOX21, CDCA4, AC103952.1, RNU6-605P, GEN1, RCC2-AS1, TMEM243, PABPC4, SHCBP1, HAUS8,
TLCD4-RWDD3, MAPRE3, AS3MT, DHFR2, PKM, WDR44, AKAP13, TUBB2A, CFP, MICA, PURA, LOC400622, WIPF2, FRMD5, HSPA1B, ID1, ENSG00000244239, GOLGA7B, ENSG00000258529, GPR17, BIRC7, H2AJ, PSMD1, TMUB2, ENSG00000169093,
FOXA2, ENSG00000249786, CARHSP1, ITPR1-DT, FBXO10, SLC25A15, ERG, PIP4K2A, SYDE1, RHOBTB2, ZBTB16, DUSP7, MIR142HG, SEMA5B, LINC01227, NDUFB5, MCIDAS, TMEM88, SHROOM3, TMEM51, GCFC2, ENSG00000230521, LATS1, MYEF2, HSD17B12,
LY6G5C, AL139246.5, TBX3, ZNF764, AP1G1, TSC22D2, PTGES, PLAU, LRRC42, GOPC, PCNT, SNIP1, ENSG00000273345, SLC25A38, AP000777.2, AKAP5, MIR1302-3, RFC1, NAPRT, IRF2BP1, SNAPIN, STAU2, NCOA3, IQUB, LINC03065,
TBC1D23, HOXB5, SETDB1, COL6A4P1, ITGA4, OSER1, PPM1G, ABI1, PBX1, HELZ2, PNISR, RGL1, SPTB, PCBP4, CYCS, C5orf34, LOC645967, PLXNB1, YKT6, USE1, ATAD2, GTF3C3, TXNIP, PLEKHD1, TCF12,
KAT6B, FOXG1, DUS3L, SNX17, WNT10B, LTC4S, ATP6V1E1, ZDHHC1, APC2, ZNF518A, STON2, VPS37C, CHMP4B, CHTF8, KDM5A, NPM1, RPL36A-HNRNPH2, HNRNPU, AC010320.1, LPAR3, SEC14L2, KCTD3, KBTBD2, TTF2, RFX7,
TEKT2, PITPNC1, HOXA6, BAHCC1, AC008686.1, AC138466.1, ARGLU1, MT-TA, ENSG00000277694, SLC6A19, ENSG00000253178, TMEM37, CKB, CFAP69P1, GPR141, IFT80, AC012150.1, SDF2, NOG, TTC1, MIR4634, ZNF774, QSER1, AC124067.4, KRT8P12,
ERMAP, NAALADL2, PLD2, ARRDC3, MIR4646, USP5, DDX1, LGALS8-AS1, C9orf85, AL359915.1, ACP2, IKBKB, ZNF684, ACADS, OTULIN-DT, CSTF3, NUP37, TBL2, IQCH, CHORDC1, ZC3H12C, MRPS5, TMED4, RNU7-113P, C5orf22,
MIR2276, SERPINH1, CFAP68, PRDM10-DT, PTBP1, AC100835.1, WNT5A-AS1, RUMY1, ENSG00000271040, ENSG00000268230, MYC, BCORL1, LINC01852, RBP1, FAM219B, ADPGK-AS1, ATP1A1-AS1, CCDC8, SNX13, MICOS10, LINC01091, ADAM29, EMX2OS, PPM1J, ENSG00000215878,
ENSG00000233871, WARS2-AS1, TRIM3, FCSK, RCAN3, PPP1R35-AS1, RO60, AGO3, MTOR, RN7SL108P, SIAH1, FBXL18, RAI14, NBEAL2, ANGPTL6, TRIM9, IL4I1, XKR6, KLF16, SAMD4A, CUL9, AMIGO1, ERVE-5, SP8, CMTM8,
GPC1-AS1, NDNF, RNA5S12, EID2B, DGKH, AC108727.1, VCP, AMIGO2, PTPRD-DT, BSG, SLC35E2B, MTNAP1, SGO1, TRIM59-IFT80, BCL3, BTC, ICOS, AMER3, ENSG00000282527, PSMB3, RPL13P12, PRPF38B, PCTP, HMGN3, MRM1,
LOC105370103, DHX32, MARK4, TRUB2, AC022966.1, ZNF585A, SHPRH, AP001062.2, AC008760.2, COL27A1, GNE, FGFRL1, PPIEL, TMA16, GBX1, AC018761.3, JKAMP, YAP1-DT, PIDD1, KILH, MRPS21, BRD10, ENSG00000231529, ENSG00000231991, FAM111B,
AC104187.1, SEC31A, ENSG00000261832, ALDH3B1, DENND3, GTPBP8, AEBP2, GAN, ARID4A, SH2D5, SLC38A3, MTARC2, SDS, ENSG00000259164, BIN1, FAM187A, PPP2R5A, NACA, RBPMS, MTATP6P1, SNORD3J, AL135818.2, TSKU-AS1, POLD1, SCAND3-AS1,
MAGI2, KCTD12, LINC01411, SEZ6L2, ARHGAP42, RNF38, SEC61G, FGL2, ENSG00000245694, SLC19A1, PTOV1-AS1, GFRA2, SPTA1, KLHL24, ENSG00000279939, C6orf141, WRNIP1, SCARNA13, ENSG00000258728, AC008734.2, BAZ2B, SEC11A, ZWILCH, ATG4B, ENDOV,
ZMYM5, C5orf24, DYNLT2B, ASCC1, SNAPC3, PDZRN3, LRRC37B, MAPKAP1, MRPL17, ENSG00000235924, KMT2D, LINC02458, ENSG00000254536, MANBA, TMEM135, OXR1, ACAP1, ARL6IP6, ZC3H7B, AL360012.1, ENSG00000231154, PTGFRN, GPANK1, C8orf58, RNA5SP400,
ITCH, LOC124906712, AGAP2, TOR1AIP1, AL365203.2, KCNC3, TAS1R1, SAE1, SOCS4, BCL6, MIR924HG, ZNF7, COL24A1, GLS, FSD1, IRAK1BP1, PI4KB, IFT38, TEX22, SYT2, HDAC8, CAPZA1, PLEKHG2, AC092468.1, TRIB2,
SAMHD1, MEMO1, CENPS-CORT, EME1, LINC01348, SIX2, SEMA3C, HSDL1, KRT18P12, TGFB2, AC006213.2, ZCCHC7, GTF2A1-AS1, AC012313.7, TTLL4, FIBCD1, HEXIM2-AS2, MANEAL, AC008764.7, EDRF1, STARD6, LINC01778, MCCC1, PLS3, USF3,
FDFT1, CLASP1, MIR5188, IGHV7-81, ANKRD34C-AS1, AC079988.1, GUSBP1, GTPBP1, NINJ2-AS1, ARL8B, ZNF25, RNASEH2B, ENSG00000203706, PAK1, SOWAHC, TSLIG2, MIR3659HG, PAOX, SLC25A16, NEURL1B, DENND5A, MIR4521, JMJD7-PLA2G4B, RERE, MIR4421,
KBTBD11-OT1, ENSG00000246334, FGD4, INTS1, UGCG, CNPPD1, ENSG00000259522, OLFML3, RTL8B, MIR4716, NEDD8, NBPF15, SZRD1, SF3B6, GCLM, PRPF38A, FNDC3A, SLC25A26, STOX2, ENSG00000270775, MIR6821, LOC124906209, BICRA, SLC39A6, SH2D2A,
TMEM40, TRIM11, RRAS, RNU1-6P, ZNF616, ARMC2, LINC02232, VPS29, RFESD, RNU5E-4P, RTN4IP1, ZNF639, ATP11B, CDK5R2, TCTN3, DIPK1B, ZNHIT6, GOLPH3, HERPUD2-AS1, ENSG00000235785, PRPF40A, TTC38, TMEM128, ZBTB22, PSMA5,
ENSG00000276302, ENSG00000223508, ENSG00000230216, SIVA1, H2BC6, ULBP2, TEX9, ENSG00000225264, TMOD2, GINS2, SERPINB8, GPN2, LINC00908, SUPV3L1, SIGLEC11, PPIE, FAM174B, B4GALT3, SPNS2, TXNDC12, TLX1NB, ESAM-AS1, YAE1, SLC60A1, EPN3,
AL135905.1, TBC1D15, ENSG00000234233, RMI1, AC068051.1, ARPC1A, AC007849.1, PSMC2, PANK3, ENSG00000249112, NAGK, LINC01547, ACSS2, NFS1, HCFC1, RPS7, AKAP19, CNKSR3, ENSG00000263293, IGFBP7, TRAF5, ENSG00000230821, TMC6, RASA2, ZBTB41,
IST1, FAM151B-DT, GPC6, AC068389.2, SSBP3, ENSG00000260944, ENSG00000220730, UBE2E1, ITGB3, ACP6, TBC1D8, C9orf72, AC021491.3, PORCN, UBALD2, THOC7, TRIB3, ENSG00000263809, HLA-E, IKBKG, LCMT1-AS2, H2AC21, ELMO1, IL17RA, PAK3,
H3C11, ARIH1, CWF19L1, SMC6, PILRA, ENSG00000237980, PEX16, ENSG00000258569, RNVU1-14, PWP2, MEN1, ENSG00000274817, MXD3, MIR4458HG, YWHAZ, AC008406.3, ALKBH6, GDF5, BTLA, RPGR, AKAP1-DT, EID2, RPS6KL1, KSR2, SPMIP2,
FAR2, IGSF11, BOD1, FNTB, AC010198.1, AL365295.1, AL158211.3, CCNYL1, ENSG00000278050, PIH1D1, ENSG00000276538, ENSG00000267047, SPINDOC, CHP1, MYH14, SBF2, ENSG00000253653, ENSG00000255045, RNASEH2A, ENSG00000272741, RASSF8, ABCF3, CEP152, MT-CYB, TEAD3,
BMPR2, LSP1, KLRD1, ZMIZ1, LOC124905119, ENSG00000272384, FBXO16, DIXDC1, IL18, ZNF230-DT, PPP1R26, TMCO6, SLC16A2, ENSG00000200304, NIBAN1, LIMS2, ENSG00000171714, DMXL1, HROB, ENSG00000257489, RPL21P119, RPL39, DDX56, MTND5P11, ENSG00000260395,
ABCB8, AC231533.1, CAPN10-DT, CAMTA2, KCNQ1, PTPRE, RTN4, SCYL1, CDKL3, CRTAP, SLC35E3, POR, AL139412.1, SYBU, LOC124904795, IL4R, ADAM23, MKRN2, CCDC42, ANKRD9, GLG1, RNF135, MRPS34, HNRNPUL1, LOC124903629,
CASP7, ENSG00000226355, ARHGAP6, BUB3, SLCO5A1-AS1, HOXA7, USP34, FYN, MRO, ENSG00000254635, LINC02863, LRCH1, WDR89, TPP2, LOC101927164, ZNF491, Y_RNA, MIR4692, MIR4665, C1orf35, ENSG00000273299, HMSD, MED23, TRMT6, RN7SL692P,
DMTF1, ZNF850, VPS35, ZNF561, PML, MACROH2A2, CAPRIN1, CLEC16A, ENSG00000230530, MCRIP2, MLST8, RAB2B, TOMM6, MNS1, ENSG00000273025, SLC12A8, ENSG00000245322, SATB1, STK38L, DCAF7, DDX3X, VEZF1, RSRC1, DCAF16, F8,
PPL, ENSG00000214347, EML2-AS1, MALL, RLIG1, TARBP2, SETBP1, KCTD21, ZDHHC3, ENSG00000271484, ENSG00000203761, MXD1, NKX2-2, RHBDF2, TTC13, CPOX, ANKZF1, AJUBA, LYPD6B, NXPH4, ATOSA, FLYWCH2, ARHGEF10, ENSG00000257252, CNP,
DNAJC7, EIF4E1B, VAV3, AC022509.3, ENSG00000250339, CDK5RAP3, GLOD5, NXN, ERBB2, AC092813.2, FOXB1, GFER, PHOSPHO1, ENSG00000232903, DRC7, TPI1P2, ENSG00000271443, DOCK10, MATR3, TMEM143, TATDN2, UTP3, AL136309.4, DUBR, DTNB,
EIF2B5, CCDC88A, CHIC2, CCDC82, APLF, LINC02572, NKG7, ITPR3, ANKRD28, OTOP3, FLJ13224, TMSB10, SDE2, KANTR, METTL16, DUSP18, ZBTB49, SUOX, NBPF12, DAPK2, SEPTIN9, STMN4, TMSB15B, AC016999.1, SLC35F2,
AC064836.3, ZKSCAN5, XIAP, SLC3A2, NID1, SLIT2, ENSG00000249240, WWP1, DAPP1, LINC01960, KLF5, ACTL6A, PTPDC1, PRR35, RNF43, CASK, PIAS1, MZT2B, PRICKLE2-DT, TMCC1-DT, LOX, PPP4R3A, XKR9, USP22, MEF2A,
PDK2, CABLES1, IDI1, PTDSS2, ABI3BP, ENSG00000228737, INKA2, WDR53, ERCC6L2-AS1, SH2B3, C19orf53, ENSG00000283635, PHLDB1, PRIMA1, DOK2, NUDT18, METTL8, FBXO30, AL137856.1, MIR3678, FNTA, LMBR1L, MYCBPAP, ABHD10, FOXN4,
THAP2, PHLDA2, MASTL, AL355001.2, EIF3J-DT, MT-RNR1, CDK2, DSCAML1, FLJ38576, RSRC2, SMIM30, SRCIN1, AC006581.1, IMMT, PLIN3, EIF4G3, GPATCH4, PBX2, ENSG00000259943, AL592146.1, CBL, LINC02288, KIFC2, ENO1-AS1, GLRX5,
IFT22, NRXN3, VAMP4, DNAJC22, ENSG00000225880, GLYR1, ENSG00000226478, NACAD, ENSG00000274430, FAM149A, FLJ30679, SLC6A9, ZFP69B, ZC3H12A, AC079336.1, MPHOSPH8, HRAS, CAMKK1, ENSG00000278592, AC010201.1, CKAP4, SNORD43, TPMT, ENSG00000248861, KCTD1,
ENSG00000279227, KIRREL3, TRIM26, SOX5, EML3, ENSG00000265008, HNRNPAB, DNAJA1, C3orf38, NDUFB3, ZDHHC12, MX1, SCAF8, ZNF736, TMX3, ILRUN-AS1, LMNB1-DT, ENSG00000275011, P2RY2, ENSG00000204055, ASPHD2, KLHL6, ENSG00000277511, OSBPL1A, LINC00632,
SLC12A6, NIPAL1, APP, ENSG00000267340, NBPF9, IER5, RPL13, CENPO, ZDHHC23, AC009570.1, HYOU1, CATSPER2P1, DGLUCY, ZNF579, R3HDM2, FKBP14, AL139383.1, CHAMP1, RBM4, ENSG00000224897, SLC9B2, KAT2B, PIGH, CDAN1, EGFR,
RBM6, ENSG00000198211, CEP83-DT, LUZP1, NAPSA, ADAMTSL3, CECR3, URGCP, TRAPPC2, PLA2G4C, ENSG00000245281, ENSG00000267319, SSR4, ZBTB20, EPHB6, UNKL-AS1, ENSG00000249898, SELENBP1, NRG2, AC007881.3, ENSG00000261147, SNRPA, NUP50-DT, ENSG00000245261, MAT2A,
MPPED1, ADGRG6, RNF139, MTFR1, CRB1, ZNF295-AS1, CD164, C1QBP, BBS9, RNVU1-2, TSNAX-DISC1, FAM222A, SLFN13, BANP, SMAD3, PIP4P1, PTPN23, MIR5691, XXYLT1-AS1, WDR74, LCA5, OLMALINC, WAS, ILDR2, PROX1-AS1,
TBC1D12, PDE7B-AS1, ENSG00000274864, MIR4729, ARHGAP45, STX6, CD109, DNAAF4, ENSG00000261618, MORC2, SAMD11, KIF1C, RALGAPA1, SPATA9, PACS2, SH3BGRL2, NSG1, ARTN, ENSG00000223495, SAAL1, ARL4A, MARCHF7, ZMPSTE24, MTIF3, FZD3,
MED12L, ZNF143-AS1, BMI1, RET, AL592431.1, ENSG00000279617, LAMB2, CA12, SKIC8, GNG5B, FAM78A, ENSG00000254979, CELF2-AS2, ANKRD11-AS2, ARFGEF1, Z82244.2, ACD, IFT20, ENSG00000151611, AVL9, ATXN2, ENSG00000260498, FH, MAP2K7, DANCR,
C3orf86P, MTCO3P12, Z93241.1, ENSG00000267506, ACY1, CDCA2, AL731563.2, B3GAT3, EXOC3L1, CYP4X1, AGBL5, GMPR2, CYTH2, FBF1, CXCR2, C2CD4C, TIA1, SLC5A4-AS1, ZKSCAN2, ZNF432, ZHX1-C8orf76, MAP3K13, ENSG00000233723, IRX4, JMJD8,
RAB3C, ENSG00000255104, LYPD5, ICAM4-AS1, ENSG00000227775, TRAPPC8, RNU6-1143P, C2CD3, CIMIP2C, LINC02352, FAR1, SLC9D1, IRAK4, PDIK1L, NR4A2, DPYSL3, ZC3H4, PTGR1, ELK3, AC145285.6, DBIL5P, HMG20B, RPL37P19, TAX1BP1, PPP1R3E,
RNF216, ENSG00000249673, ENSG00000277986, AP001046.1, ENSG00000242162, H3-3A, LDOC1, PPP1R8, LIMA1, HEXB, SKOR1-AS1, EPOR, ENSG00000223725, BAP1, ARMC5, RAC2, ENSG00000233225, MIR3181, SLC6A6, SAMD3, TRIM33, BTG1, ENSG00000273596, ILF3-DT, GTF3C2-AS2,
CHD2, SLC4A4, CCDC40, SPRED2, RRN3P1, ENSG00000234062, RNF214, ENSG00000267475, PHF23, SLC12A4, GSPT1, LRP10, FRAS1, LOC124902847, RN7SL346P, SNORA55, TEX38, CBFA2T2, ZNF605, DRAM2, ENSG00000272524, IRF2BP2, KCNC4, SYTL2, PLEKHH3,
PSMD12, KLHL21, TP53I13, FOXF1, STX18, FGD1, COPS8-DT, AZI2, PDZD8, FHAD1, LYN, TPRN, TOB1-AS1, ENSG00000204860, CYP11A1, ERRFI1, ENSG00000271784, ENSG00000280987, CTLA4, AC004837.2, SACM1L, SAMD4B, UXT-AS1, UFL1, AL139384.2,
AGFG2, ENSG00000239985, RCBTB1, SPEN, PLXDC2, GTF2H4, ATOH1, PPIP5K2, WRAP73, ENSG00000237276, CYTIP, FAM88B, RPL12, CLOCK, ENSG00000261471, ZNF391, CHL1, KAT8, SGMS1, MIR550A1, MBD5, AC099063.1, NKAIN1, ZNF101, ANTXR2,
GRHL3, ENSG00000232725, ZBTB45, RPP25L, COMMD6, SLC16A13, AL139286.2, ZNF623, BCL2A1, PMM1, ELP1, TSPAN31, BTNL12P, MIR4520-2, ENSG00000248613, AFF4, CLASRP, MRPS12, STAM, AC026770.1, ENSG00000279422, PABIR2, ZBTB9, TMUB1, GIMAP6,
PAMR1, CSF1, PURB, MIR4999, GM2A, AC116025.2, PARGP1, RIMKLB, UNC93B1, SNORD114-23, VCL, TIAM1, LIMK1, ENSG00000259642, CCDC59, ENSG00000237054, AKAP8, CKAP2-DT, HUS1, MIR4522, ALKBH7, ZNF891, ZDHHC20P1, TSPAN9, P2RX6,
EML1, MBD2, MRPS31P5, CPPED1, CLN8, ATP6V1G2, NKIRAS2, ENSG00000218586, BORCS5, STK26, PIK3R2, TAF4B, C8orf34, RBM3, ACBD5, AP002478.2, EWSR1, POLR3K, MTF2, ASH1L, ENSG00000226853, CCDC162P, UBALD1, AC078802.1, AL008721.2,
RNF6, DUSP4, LINC02739, CPM, FLT3LG, POLE3, ATXN7, DYNC1I2, PLEKHA4, PIPOX, CYLD, AL139424.1, VAMP1, CYB561D1, JARID2, ENSG00000274922, DCPH1, REL, HOXA11-AS, NSD2, PLEC, AMMECR1, VRTN, PSMD8, SERPINE1,
AC121761.2, ENSG00000278678, CRNKL1, ANXA6, RNU5D-1, BIK, SLC35A5, HYPK, FOXA1, PPM1B, PIK3R1, EIF4A2, VARS1, GLB1, PHACTR4, EMSY, YTHDF1, P4HB, ENSG00000271857, CTNNB1, FDX1, PBX4, AP2A1, R3HCC1L, GPLD1,
RNU7-27P, FDX2, USP49, IL32, ENSG00000248993, LINC02226, UNC13C, LINC03146, MIATNB, ENSG00000259161, SPPL3, SLC39A7, GSTK1, SMG1, GPNMB, EID1, GRAMD1B, DCTN6-DT, TRMT1, PIGA, GEMIN4, FOCAD-AS1, C2CD4A, AP3M1, SESN2,
MNMIP1, RASSF1, CEP89, URB1, ENSG00000198948, LOC105378482, PSMC6, ARHGEF6, CUL7, KMT5A, ZFHX2, PARP16, ACSBG1, ENSG00000255432, RSF1, BNIPL, TAPT1, TMC8, COL25A1, ENSG00000259363, SCN9A, ARIH2, NDE1, GTF2IRD1, LOC124902803,
LIPG, SEPTIN7P2, PPIH, SLC26A2, ENSG00000271741, MBLAC2, KATNB1, KLHDC2, IL23A, MRPS26, LACC1, DDX41, ENAH, GADD45G, ENSG00000216775, CHILL1, SLC2A12, SNX30, PRR18, ZDHHC6, PHF6, POGZ, AAAS, NEUROG1, SUPT6H,
TH2LCRR, AL603840.1, AK9, TOX2, B4GALT6, ZNF697, NCDN, RPH3AL, GK5, TBC1D14, PDPN, PIGS, OLA1, ENSG00000272086, ZNF641, ENSG00000229334, CBX3, AL022724.2, STRIP1, TXNL1, AC254629.1, OVOL1, SVIL, AP000697.1, GDPD5,
NCK1-DT, PDE3A, PCGF3, AC100836.1, SPRY1, UQCRFS1-DT, MED25, BAIAP3, AC027682.6, GJB6, MDH1B, UBXN11, GNG11, KCNK10, GCNT2, ZNF354B, PLA2G3, PQBP1, NUDT11, LBHD1, GIGYF2, NECAP1, NOL4, PARD3, ENSG00000255517,
MAGI1, VIM-AS1, GON7, MT-TV, HPCAL1, FAM76A, ENSG00000248587, AC136475.7, NFKBIA, MSANTD4, TPX2, CDR2, RPF2, ACTA2, SLC38A2-AS1, ENSG00000231802, ALDOA, SCRN1, SLC49A4, STRADB, AC078909.2, STMND1, CALR3, ART5, BIRC5,
LSG1, AL121672.1, SNX10, RNF115, CEP20, HOXA9, ATR, KCNJ11, PLEKHO2, ENSG00000246982, EEIG1, PSMD14-DT, APOOL, RNF146, CHTOP, AC063962.1, MAP1A, LPCAT1, SPIRE2, LINC02985, LRCH4, PAIP2, CZIB-DT, HPS6, ENSG00000267278,
ENSG00000280440, ENSG00000263017, HLX-AS1, TLR5, OVOL2, ST7-AS1, ENPP3, AC002310.4, FAM169BP, SPACA9, KPNB1, TMF1, PTPRD-AS1, ECHDC2, ICE1, OFD1, MIR4449, ZBED5-AS1, ZNF790-AS1, MAP2K5, SUGT1P4-STRA6LP-CCDC180, TMEM39B, SPON2, ZNF839, OTUD5,
ENSG00000243993, SERTAD4, CCDC169-SOHLH2, ENSG00000235079, RNA5SP89, AADAT, HCCS, AC096536.2, ACIN1, AC233992.3, CXXC4, LOC124900217, ENSG00000228201, TFB2M, HES1, IL15RA, ZNF57, CPEB1-AS1, HIST1H3B, ABLIM2, STRAP, AC022778.1, DENND3-AS1, TMEM255B, XYLT1,
RNU6-2, FKBP1A, ENSG00000253618, MSL1, FANCI, PARK7, WIPF1, TMEM101, MYO1B-AS1, TRIM32, LSM5, NEU1, GLIS1, NUP188, MIS18A, PRKCH, DLG1-AS1, MIR6068, AL137779.1, AC091045.1, GET1, SCAMP4, METTL26, CPEB2-DT, NARF-AS2,
AL449266.1, RDUR, ELMO2, ST7L, CCDC184, ENSG00000270866, NDUFB2-AS1, MROH5, NR2C1, POLR3C, ENSG00000231793, ATP7B, PAQR8, HOXB-AS1, TSGA10, NPM1P39, POT1, ENSG00000279742, PIGL, PSMC3IP, CFAP36, DAZAP1, ENSG00000267121, AL358115.1, ZNF461,
THBS3, ST3GAL6, ENSG00000270761, DDX5, ENSG00000273341, RNASEK-C17orf49, MIR7845, GLB1L3, SESN3, POLL, ZNF581, GOLIM4, TRIM21, CD63, RFX5-AS1, AL160408.2, EPS15, FAM8A1, SNTB1, SRF, PTAR1, SRM, SLC24A4, ARF6, UBA2,
LINC02391, ENSG00000254483, DYTN, EP300-AS1, MIR4715, AC131235.3, SNRPG, VOPP1, UST, LENEP, TINCR, PSTPIP1, TTC23, APOA4, PSAP, MT2A, CPAP, SANBR, TMEM232, COG2, ENSG00000266929, AL031432.3, ZNF217, GBA2, MAP3K9,
DPY19L2P2, PGCKA1, IFITM2, PGPEP1, SMIM10, RANBP3, PLEKHO1, PRDM11, PPP1CC, CR559946.1, AP005264.1, WWTR1, FANCE, HAX1, SZT2, LOC101059974, NLE1, LOC101929609, AGA, TEX14, SMDT1, PNMT, ENSG00000226233, P3H3, GTF2A1,
GID4, WFDC21P, MARCHF3, CDO1, PPP4R1, PRPSAP2, MYL3, ENSG00000213228, SYCN, TRIM69, THRAP3, MGC16275, PRICKLE3, OGA, LBX1, TNFRSF8, ST6GALNAC4, RPS4X, SMIM14-DT, TNRC18, TAB1, C16orf46, BBIP1, POP1, MPND,
MFN1, PABIR3, CACNA2D3, CCDC83, EBP, ENSG00000233626, ESRRA, TCERG1, SNAP91, KCNH1, ARMC8, SLC25A29, MARS1, TESK2, RRAGA, ENSG00000278914, S100A2, SDHAP3, METTL6, ZC3HAV1, FAM168A, PDGFD, GPKOW, SEC23B, TBCC,
HABP4, LINC03048, FTCD, RNF111, HECTD1, SUCO, JUN, PNPLA8, AC107373.2, TMEM79, SNHG5, HEY2-AS1, ENSG00000255330, LOC105370777, UBE2D1, POMT2, MBOAT1, CNNM3, TRMT10C, ADD2, LOC105374088, ENSG00000283196, FOXO4, MT-ND4L, VAMP2,
ENSG00000225463, NFATC3, SREBF2, SH3GL3, PRPS2, SOCS6, TM2D3, AK2, CDC20B, NEGR1, HAUS5-DT, ACTB, NEK6, AC005614.1, TG, ZNF691, DUT, CD2AP, HYAL3, PRH1-PRR4, UBAC2-AS1, MAU2, PGAP4, FAM107B, CD79B,
ST8SIA4, STYK1, CYTH1, ASF1B, RNF41, NR2F1, ZNF3, NAB1, ADAMTS15, RIN3, RNASE4, MTG1, PAX3, IL7, SLC37A4, PDE4B, RSL24D1, AXIN1, RTN4RL1, OS9, ENSG00000250692, NXT1, IPMK, MTMR10, PROCR,
STAG1-DT, RPP38, TRPM3

Factor: ZNF341 (zinc finger protein 341)
